Neuropsychological Tests
Homo sapiens, Harmonizome dataset DisGeNET Gene-Phenotype Associations

Link: https://www.disgenet.org/browser/0/1/0/C0027902
Set type: phenotype
Association: gene-phenotype associations curated from genetic association studies
Measurement: genetic association by data aggregation from genome-wide association and other genetic association studies

Genes (11):
GORASP2 KCNB2 NRIP1 MAP4K5 ATL1 CORO2B SEC14L1 KIAA1217 UNC13C PKNOX1 MTHFD1
